mgam
Homo sapiens, Harmonizome dataset GeneRIF Biological Term Annotations

maltase-glucoamylase. This gene encodes maltase-glucoamylase, which is a brush border membrane enzyme that plays a role in the final steps of digestion of starch. The protein has two catalytic sites identical to those of sucrase-isomaltase, but the proteins are only 59% homologous. Both are members of glycosyl hydrolase family 31, which has a variety of substrate specificities. [provided by RefSeq, Jul 2008] (NCBI Entrez Gene Database, 8972)

Set type: biological term
Association: gene-biological term associations from literature-supported statements describing functions of genes
Measurement: association by literature curation

Genes (2):
- ADAM9 (ADAM metallopeptidase domain 9)
- MGAM (maltase-glucoamylase)
